Elevated urinary gamma-glutamylphenylalanine level
Homo sapiens, Human Phenotype Ontology gene annotations

The amount of gamma-glutamylphenylalanine in the urine, when normalized for urine concentration, is above the upper limit of normal.

Identifier: HP:6000281
Parent terms: is a Increased urinary non-proteinogenic amino acid level

Genes with this phenotype in their diseases (1):
- PAH (phenylalanine hydroxylase): phenylketonuria (OMIM:261600, 12/12)
